Organism: Homo sapiens
Source: Harmonizome dataset TISSUES Text-mining Tissue Protein Expression Evidence Scores
Set type: tissue
Association: protein-tissue associations from automated text-mining of biomedical literature
Measurement: association by text-mining

Genes (9):
LTBP1 SERPINB1 SOX2 SRY ITGA2 MUC1 CCND1 CD44 ERBB2

Gene set: mucinous adenocarcinoma cell
An adenocarcinoma that produces mucin in significant amounts. (BRENDA Tissue and Enzyme Source Ontology, BTO_0002788)
